# exocyst localization (GO:0051601)

Organism: Drosophila melanogaster
Source: FlyEnrichr library GO Biological Process GeneRIF Predicted zscore
Set type: genes predicted for the term from their co-expression with genes already linked to it

Genes (25):
- Ge-1 (Ge-1)
- cpa (capping protein alpha)
- mst (misato)
- Cul4 (Cullin 4)
- SMC1 (Structural maintenance of chromosomes 1)
- pds5 (precocious dissociation of sisters 5)
- ncd (non-claret disjunctional)
- Pak3 (Pak3)
- Nup154 (Nucleoporin 154kD)
- dos (daughter of sevenless)
- step (steppke)
- cpb (capping protein beta)
- scra (scraps)
- Rip11 (Rab11 interacting protein)
- ena (enabled)
- Pi3K92E (Phosphatidylinositol 3-kinase 92E)
- emb (embargoed)
- Klp61F (Kinesin-like protein at 61F)
- loco (locomotion defects)
- Pngl (PNGase-like)
- MAPk-Ak2 (MAP kinase activated protein-kinase-2)
- pav (pavarotti)
- Cdc42 (Cell division cycle 42)
- Vang (Van Gogh)
- AlaRS (Alanyl-tRNA synthetase)
